Organism: Homo sapiens
Source: ChEA3 tissue library, fibroblast
Content: genes co-expressed with the factor in samples of this tissue

Co-expressed genes (300):
OR5BR1P, OR4E1, RP11-54P19.1, ACTG1P22, MTND1P5, SLC6A5, PPP4R3C, DRD5P2, CICP11, CTC-429C10.7, OR10J5, CENPIP1, MTND4P23, MAP3K19, CICP20, OR2Y1, RP11-404F10.6, SLC66A2P1, OR6P1, SLC9B1P2, TRBV7-8, RP11-795A2.2, SPATA31D5P, OR2Z1, NLRP13,
KRTAP6-3, OR51S1, ABC9-43961700F1.1, FAM90A12, SLC6A7, RP11-87O11.1, RP11-321E2.8, CTC-344H19.6, OR1G1, UMOD, OR5B19P, AGGF1P7, OR51B8P, OR6C2, OR5H1, OR4P1P, CCDC187, ECM1P1, SNX33P1, GRK1, APOA5, LPA, C11orf42, FAM90A24, RP11-535N6.2,
OR8G2P, NKX6-3, WBP1LP1, TRIM53AP, OR7E25P, OR5M8, RAC1P8, RP11-500M10.1, RP11-60C6.3, OR4K1, RP11-59E19.3, VN1R96P, OR4D11, GTF2IP3, MAGEB16, TMIGD1, SALL4P2, ISX, RP11-90K18.1, AC079355.1, CLDN17, RP11-382F24.1, SCGB1D1, MUC2, NIPA2P1,
RNASEH2B, CHST5, SLC6A2, MTND4P31, LHFPL7, ABCC8, TRIM43CP, MTCO1P1, UGT2B25P, RP11-61D1.3, ZNF285CP, AC098826.5, RP11-566K19.8, SPPL2C, ZDHHC20P4, PAX5, FAM90A2P, RP11-81M19.1, GLDCP1, EIF2AP4, RP11-314A15.3, ANKRD26P2, SLC17A3, LCN6, ITIH6,
IL22RA2, IFNA21, RP11-646J21.7, SLC38A8, DUX4L20, DUX4L22, DUX4L23, DUX4L24, RP4-555N2.4, AC012075.1, KRTAP9-12P, MGAT2P2, ANHX, IGHV1OR15-3, GSTA7P, DSCR4, OR11H4, OR4A43P, OR4C14P, OR4C9P, CT45A2, RP1-272E8.2, IFNWP18, RP3-492P14.2, BECN1P2,
TARS2P1, OR4A18P, PRSS58, C7orf33, OR4A46P, CTD-2564P9.3, CTD-2343P13.1, OR52E6, OR10T2, OR6C74, IGHEP1, IGHV3-57, AC092646.1, IGKV1-37, CH507-236L23.4, OR5L2, AC062016.3, AC016907.2, MTCYBP20, RP11-638L3.2, DUX4L25, USP17L18, RP13-977E11.1, ZNF299P, OR13C8,
CCDC166, RP11-314A15.2, RP11-589F4.2, RP11-983G14.2, VN1R9P, RP11-127H13.1, AC079776.6, CLDN25, TSPY10, RP11-983G14.5, HM190170.1, RP11-266I3.9, RP11-810K23.10, AC006022.4, MAGEA7P, OR7E8P, IGHV3-42, AGGF1P4, AC016908.1, MTND2P11, KRTAP12-2, FAM90A6P, RP11-813N20.2, OR1X5P, SUPT20HL2,
KRTAP4-6, RP11-775A1.2, OR4V1P, RP11-554D14.1, FAM90A14, RP11-91K8.4, RNASE9, GLYATL3, OR6B2, CBLN4, RP11-342M3.2, FAM90A5, OR4G1P, CRYAA, KRTAP10-5, AP001425.14, OR2M5, CYP11B2, CSHL1, RP11-368M16.10, RESP18, GUCA2B, FNDC3CP, SLITRK2, GCSHP1,
SPATA31D2P, OR9A1P, OR52M2P, GPR6, RP11-402P6.15, UGT2B26P, LRIT2, CEACAM18, RP11-294C11.1, OR2R1P, SSU72L2, GHC-602D8.2, TNP2, MTND4P34, RP11-68L18.2, AC007115.3, THAP12P5, STATH, NXNP1, MROH2A, RP11-126O22.4, MS4A8, PGBP, RP11-659P15.2, VN1R5,
RP11-536C10.20, TSPY3, REG1B, CLEC19A, DUX4L16, UGT2A3, TRIM49D2, MYO5BP2, DUX4L35, OR2M4, OR4D7P, FGF3, MRGPRX4, OR9L1P, LRIT1, REXO1L12P, EXOGP1, CICP18, GOLGA8CP, NMNAT1P2, SPTA1, EIF4BP4, AC103564.6, BSNDP4, RP11-1360M22.2,
AC009299.4, CCDC63, RP11-810K23.6, SIGLEC28P, RP13-266I11.1, AC073135.8, CICP6, TRAV36DV7, LIPF, FOXD4L4, AGGF1P5, CENPUP1, AC069513.1, PVALEF, MAGEA11, GOLGA6B, OR10AD1, TUBA3GP, ZNF209P, TCP10L3, PPP1R14BP5, SYT9, DUX4L26, PRR20C, OTP,
FAM90A27P, PTCD2P2, ACTL9, PHB1P17, SFTPA1, TCP11X2, KRABD5P1, KNOP1P5, CXCR2P1, CTD-2557P19.4, CNTN2, PPP1R26P4, RPGRIP1, GGT3P, KCNK4, CACNG2, POM121L8P, TGM7, PDYN, TRPC7, USP17L7, TACC1P1, FAM47B, APOBEC1, AC073055.2

Transcription factor: TLX1 (T cell leukemia homeobox 1)
